Organism: Homo sapiens
Source: Rat Genome Database disease ontology annotations
Evidence codes: IAGP association of genotype and phenotype; ISO sequence orthology

Genes annotated directly (2):
- SLC45A2 (solute carrier family 45 member 2): ISO from OMIA PMID:24647637
- SCYL2 (SCY1 like pseudokinase 2): IAGP from ClinVar; IAGP from OMIM; IAGP from ClinVar PMID:25741868

Disease: arthrogryposis multiplex congenita-4
An arthrogryposis multiplex congenita that has material basis in homozygous mutation in the SCYL2 gene on chromosome 12q23.
Identifier: DOID:0080980
Synonyms: AMC4; AMCNACC; neurogenic arthrogryposis multiplex congenita 4 with agenesis of the corpus callosum; neurogenic arthrogryposis multiplex congenita with agenesis of the corpus callosum; SCYL2-RELATED DISORDER; Zain syndrome
Parent terms: is a arthrogryposis multiplex congenita
